membrane repolarization during action potential
Xenopus tropicalis, Gene Ontology annotations

The process in which ions are transported across a membrane such that the membrane potential changes in the direction from the positive membrane potential at the peak of the action potential towards the negative resting potential.

Identifier: GO:0086011
Parent terms: is a membrane repolarization; part of action potential
Child terms with annotated genes: membrane repolarization during cardiac muscle cell action potential (2)
Aspect: biological process
Evidence codes: IBA biological aspect of ancestor

Genes annotated directly (1):
- kcne1 (potassium channel, voltage gated subfamily E regulatory beta subunit 1): involved in, IBA

Further genes annotated to more specific terms (2):
- kcnh6 (potassium channel, voltage gated eag related subfamily H, member 6)
- kcnh2 (potassium channel, voltage gated eag related subfamily H, member 2)
